Organism: Homo sapiens
Source: Enrichr library PFOCR Pathways 2023
Set type: genes read from a pathway figure of a published paper
Resource: https://pfocr.wikipathways.org/

Genes (15):
- CAD (carbamoyl-phosphate synthetase 2, aspartate transcarbamylase, and dihydroorotase)
- DEPDC5 (DEP domain containing 5, GATOR1 subcomplex subunit)
- MIOS (meiosis regulator for oocyte development)
- MTHFD2 (methylenetetrahydrofolate dehydrogenase (NADP+ dependent) 2, methenyltetrahydrofolate cyclohydrolase)
- NPRL2 (NPR2 like, GATOR1 complex subunit)
- NPRL3 (NPR3 like, GATOR1 complex subunit)
- PTEN (phosphatase and tensin homolog)
- RHEB (Ras homolog, mTORC1 binding)
- SEC13 (SEC13 homolog, nuclear pore and COPII component)
- SEH1L (SEH1 like nucleoporin)
- SLC38A9 (solute carrier family 38 member 9)
- SZT2 (SZT2 subunit of KICSTOR complex)
- TBC1D7 (TBC1 domain family member 7)
- TSC1 (TSC complex subunit 1)
- TSC2 (TSC complex subunit 2)

Gene list: PMC6514310 F2
Study: PMC6514310
